Organism: Mus musculus
Source: Gene Ontology annotations
Aspect: biological process
Evidence codes: IDA direct assay; IEA electronic annotation; IMP mutant phenotype; ISO sequence orthology

Genes annotated directly (10):
- Gngt1 (guanine nucleotide binding protein (G protein), gamma transducing activity polypeptide 1): acts upstream of or within, ISO PMID:19723622
- Hsp90aa1 (heat shock protein 90, alpha (cytosolic), class A member 1): involved in, IEA
- Dynlt1b (dynein light chain Tctex-type 1B): involved in, ISO
- Ctf1 (cardiotrophin 1): involved in, IDA PMID:8625793
- Apaf1 (apoptotic peptidase activating factor 1): involved in, ISO; IEA
- Bnip3 (BCL2/adenovirus E1B interacting protein 3): involved in, ISO; IEA
- Rps6ka2 (ribosomal protein S6 kinase A2): acts upstream of or within, IDA PMID:16585392
- Nol3 (nucleolar protein 3 (apoptosis repressor with CARD domain)): involved in, IMP PMID:16505176
- Sirt1 (sirtuin 1): involved in, ISO
- Gnb1 (guanine nucleotide binding protein (G protein), beta 1): acts upstream of or within, ISO PMID:19723622

GO term: cardiac muscle cell apoptotic process
A form of programmed cell death induced by external or internal signals that trigger the activity of proteolytic caspases, whose actions dismantle a cardiac muscle cell and result in its death. Cardiac muscle cells are striated muscle cells that are responsible for heart contraction.
Identifier: GO:0010659
Parent terms: is a striated muscle cell apoptotic process
